# Elevated urinary 7-biopterin level

Organism: Homo sapiens
Source: Human Phenotype Ontology gene annotations

An abnormally increased amount of 7-biopterin in the urine.

Genes with this phenotype in their diseases (1):
- PCBD1 (pterin-4 alpha-carbinolamine dehydratase 1): pterin-4 alpha-carbinolamine dehydratase 1 deficiency (OMIM:264070, 13/13)

Identifier: HP:0033594
Synonyms: Primapterinuria
Parent terms: is a Abnormal urinary nitrogen compound level
